endopeptidase regulator activity
Rattus norvegicus, Gene Ontology annotations

Binds to and modulates the activity of a peptidase, any enzyme that hydrolyzes nonterminal peptide bonds in polypeptides.

Identifier: GO:0061135
Parent terms: is a peptidase regulator activity
Child terms with annotated genes: endopeptidase inhibitor activity (209); endopeptidase activator activity (25)
Aspect: molecular function
Evidence codes: ISO sequence orthology

Genes annotated directly (1):
- Abca2 (ATP binding cassette subfamily A member 2): enables, ISO

Further genes annotated to more specific terms (233):
A2m, A2ml1, AABR07034632.1, Adrm1, Agt, Ahsg, Aim2, Ambp, Andpro, Anxa2, Aph1a, Aph1b, Aplp2, App, Arrb1, Bad, Bin1, Birc6, Bst2, C3, C4a, C4b, C5, C5l1, Capn2,
Cast, Cd109, Col28a1, Col6a3, Col7a1, Crb2, Crim1, Csn2, Cst11, Cst12, Cst13, Cst3, Cst5, Cst6, Cst7, Cst8, Cst9l, Csta, Csta3, Cstb, Cstdc1, Cstdc2, Cstdc4, Cstl1, Cyss,
Cyssl1, ENSRNOG00000063574, ENSRNOG00000067520, Eppin, Fetub, Fstl4, Fstl5, Furin, Gapdh, Hrg, Hrgl1, Hspd1, Igfbp7, Igfbpl1, Itih1, Itih2, Itih3, Itih5, Itih6, Kazald1, Kng1, Kng2, Kng2l1, Lgmn, LOC102547035,
LOC108352824, LOC120095659, LOC120102889, Ltf, Lxn, Malt1, Mansc4, Mims1, Mug1, Mug2, Mug5, Mug6, Mup4l3, Mup5, Naip5, Naip6, Ncstn, Ngf, Ngp, Nlrc4, Nlrp1a, Nlrp1b, Nlrp3, Nol3, Nrdc,
Oprpn, P22k15, Papln, Pcsk1n, Pcsk5, Prnp, Psenen, Psmd14, Psme1, Psme2, Psme3, Psmf1, Pttg1, Pycard, Pzp2, Rarres1, Reck, RGD1559536, Rock2, Serpina1, Serpina10, Serpina11, Serpina12, Serpina16, Serpina1f,
Serpina1fl2, Serpina3a, Serpina3c, Serpina3j, Serpina3l, Serpina3m, Serpina3n, Serpina4, Serpina5, Serpina6, Serpina7, Serpina9, Serpinb10, Serpinb11, Serpinb12, Serpinb13, Serpinb1a, Serpinb1b, Serpinb2, Serpinb3, Serpinb3a, Serpinb5, Serpinb6a, Serpinb6b, Serpinb6e,
Serpinb6el1, Serpinb7, Serpinb8, Serpinb9, Serpinb9b, Serpinb9d, Serpinc1, Serpind1, Serpine1, Serpine2, Serpine3, Serpinf1, Serpinf2, Serping1, Serpinh1, Serpini1, Serpini2, Sfrp2, Slco5a1, Slco6b1, Slco6c1, Slco6d1, Slpi, Smoc1, Smoc2,
Smr3b, Snca, Sorl1, Spink1, Spink10, Spink14, Spink1l, Spink2, Spink4, Spink5, Spink6, Spink7, Spink8, Spink9, Spint1, Spint2, Spint3, Spint4, Spint5p, Spock1, Spock2, Spock3, Stfa2, Stfa2l1, Stfa2l2,
Stfa2l3, Stfa3, Stfa3l1, Tfpi, Tfpi2, Thbs1, Timm50, Timp1, Timp2, Timp3, Timp4, Tmeff2, Uchl5, Usp14, Vcsa2, Vsir, Wap, Wfdc10a, Wfdc12, Wfdc15b, Wfdc16, Wfdc18, Wfdc2, Wfdc21, Wfdc3,
Wfdc5, Wfdc6a, Wfdc6b, Wfdc8, Wfdc9, Wfikkn1, Wfikkn2, Xiap
